regulation of sodium ion transport
Xenopus tropicalis, Gene Ontology annotations

Any process that modulates the frequency, rate or extent of the directed movement of sodium ions (Na+) into, out of or within a cell, or between cells, by means of some agent such as a transporter or pore.

Identifier: GO:0002028
Synonyms: regulation of Na+ transport; regulation of sodium transport
Parent terms: is a regulation of metal ion transport
Regulates: regulates sodium ion transport
Child terms with annotated genes: positive regulation of sodium ion transport (3); negative regulation of sodium ion transport (6); regulation of sodium ion transmembrane transport (4)
Aspect: biological process
Evidence codes: IBA biological aspect of ancestor; IEA electronic annotation

Genes annotated directly (4):
- nkain1 (Sodium/potassium transporting ATPase interacting 1cting 1): involved in, IBA
- nkain2 (Sodium/potassium transporting ATPase interacting 2): acts upstream of or within, IEA | involved in, IBA
- nkain3 (Sodium/potassium transporting ATPase interacting 3): involved in, IBA
- nkain4 (Sodium/potassium transporting ATPase interacting 4): acts upstream of or within, IEA | involved in, IBA

Further genes annotated to more specific terms (9):
- wnk2 (WNK lysine deficient protein kinase 2)
- tesc (tescalcin)
- nedd4l (NEDD4 like E3 ubiquitin protein ligase)
- wnk3 (WNK lysine deficient protein kinase 3)
- wnk1 (WNK lysine deficient protein kinase 1)
- fxyd6 (FXYD domain containing ion transport regulator 6)
- fxyd1 (FXYD domain containing ion transport regulator 1)
- commd1 (copper metabolism domain containing 1)
- wnk4 (WNK lysine deficient protein kinase 4)
